# tRNA-type intron splice site recognition and cleavage

Organism: Xenopus laevis
Source: Gene Ontology annotations
Aspect: biological process
Evidence codes: IEA electronic annotation

RNA processing that begins when the tertiary structure of a tRNA type intron is recognized, and ends when the endonucleolytic cleavage of the RNA at both the 5' and 3' splice sites occurs.

Genes annotated directly (1):
- tsen34.L (tRNA splicing endonuclease subunit 34 L homeolog): acts upstream of or within, IEA

Identifier: GO:0000379
Parent terms: is a RNA processing; part of tRNA splicing, via endonucleolytic cleavage and ligation
